Disease: overactive bladder syndrome
Species: Rattus norvegicus
Database: Alliance of Genome Resources disease annotations
Description: A bladder disease characterized by urinary urgency without urinary tract infection or obvious pathology, usually accompanied by urinary frequency and nocturia.
Identifier: DOID:0070355
Synonyms: OAB; overactive bladder; Overactive Detrusor; Overactive Detrusor Function; overactive urinary bladder; urgency-frequency syndrome
Parent terms: is a syndrome; is a bladder disease; is a Lower Urinary Tract Symptoms
Evidence codes: IDA direct assay; IEA electronic annotation; IEP expression pattern; IMP mutant phenotype

Associated genes (11):
- Nrg1 (neuregulin 1): marker, IEP PMID:24152577
- Cd40lg (CD40 ligand): marker via orthology, IEA based on CD40LG (Hsa)
- Nqo1 (NAD(P)H quinone dehydrogenase 1): marker, IEP PMID:28954467
- Bdkrb1 (bradykinin receptor B1): implicated, IMP PMID:15576455
- Trpv1 (transient receptor potential cation channel, subfamily V, member 1): marker, IEP PMID:26627190
- Ngf (nerve growth factor): implicated, IDA PMID:21605172; IDA PMID:22473863 | implicated via orthology, IEA based on NGF (Hsa)
- Penk (proenkephalin): implicated via orthology, IEA based on PENK (Hsa)
- Crp (C-reactive protein): marker via orthology, IEA based on CRP (Hsa)
- Gja5 (gap junction protein, alpha 5): marker, IEP PMID:17855776
- Trpa1 (transient receptor potential cation channel, subfamily A, member 1): implicated, IMP PMID:21367919
- Gja1 (gap junction protein, alpha 1): marker, IEP PMID:17855776
